Organism: Danio rerio
Source: Alliance of Genome Resources curated wild-type expression
Aspect: zebrafish anatomy

Genes expressed here (18):
- kif11 (kinesin family member 11): (Pharyngula:Prim-5, RNA in situ) PMID:24370453
- hepacama: (Adult, immunohistochemistry) PMID:24824219; (Adult, immunohistochemistry) PMID:31752924
- cxcl12a (C-X-C motif chemokine ligand 12a): (Adult, RNA in situ) PMID:21031556
- slc1a3a (solute carrier family 1 member 3a): (Pharyngula:Prim-5, RNA in situ) PMID:27143125
- cxcr4a (C-X-C motif chemokine receptor 4a): (Adult, RNA in situ) PMID:21031556
- sox11a (SRY-box transcription factor 11a): (Hatching:Long-pec, RNA in situ) PMID:10741422
- gfap (glial fibrillary acidic protein): (Pharyngula:Prim-25, RNA in situ) PMID:21541299; (Adult, RNA in situ) PMID:34610312; 4 more
- sox11b (SRY-box transcription factor 11b): (Hatching:Long-pec, RNA in situ) PMID:10741422
- lrp2a (low density lipoprotein receptor-related protein 2a): (Hatching:Long-pec, immunohistochemistry) PMID:21455927
- park7 (parkinson protein 7): (Adult, immunohistochemistry) PMID:16942755
- hes1 (hes family bHLH transcription factor 1): (Pharyngula:High-pec, RNA in situ) PMID:26001123
- mir9-6 (microRNA 9-6): (Adult, RNA in situ) PMID:27783951
- id1 (inhibitor of DNA binding 1, HLH protein): (Adult, RNA in situ) PMID:25376791
- glula (glutamate-ammonia ligase (glutamine synthase) a): (Larval:Day 5, RNA in situ) PMID:30199544; (Larval:Protruding-mouth, RNA in situ) PMID:30199544; 1 more
- cyp19a1b (cytochrome P450 family 19 subfamily A member 1b): (Adult, immunohistochemistry) PMID:17206614; (Adult, immunohistochemistry) PMID:21031556
- crbn (cereblon): (Hatching:Long-pec, RNA in situ) PMID:31055217
- cadm3 (cell adhesion molecule 3): (Hatching:Long-pec, immunohistochemistry) PMID:21456004
- mlc1 (modulator of VRAC current 1): (Adult, immunohistochemistry) PMID:24824219

Structure: radial glial cell
A transient cell present only in the developing CNS. Functions as both a precursor cell and as a scaffold to support neuronal migration.
Identifier: ZFA:0009292
Synonyms: radial glial cells
Parent terms: is a neuroblast (sensu Vertebrata)
